microRNA set: creatine metabolic process (GO:0006600)
Species: Homo sapiens
Database: miEAA, GO Annotations indirect mature

microRNAs (108):
- hsa-miR-5588-5p
- hsa-miR-548ac
- hsa-miR-4500
- hsa-let-7f-5p
- hsa-miR-3663-3p
- hsa-miR-3926
- hsa-miR-548x-5p
- hsa-miR-548aj-3p
- hsa-miR-3121-5p
- hsa-miR-5680
- hsa-miR-548c-3p
- hsa-miR-548h-3p
- hsa-let-7c-5p
- hsa-miR-192-5p
- hsa-miR-944
- hsa-miR-548aw
- hsa-miR-548ae-3p
- hsa-miR-3976
- hsa-miR-1468-3p
- hsa-miR-3662
- hsa-miR-548d-3p
- hsa-miR-548f-5p
- hsa-miR-98-5p
- hsa-miR-4768-5p
- hsa-miR-27a-3p
- hsa-miR-3606-5p
- hsa-miR-3148
- hsa-miR-4639-5p
- hsa-miR-548s
- hsa-let-7b-5p
- hsa-miR-1587
- hsa-miR-1264
- hsa-miR-6881-3p
- hsa-miR-6845-3p
- hsa-miR-514b-5p
- hsa-miR-6873-3p
- hsa-miR-7109-3p
- hsa-miR-4674
- hsa-miR-6831-5p
- hsa-miR-548am-3p
- hsa-miR-6830-3p
- hsa-miR-4458
- hsa-miR-4727-3p
- hsa-miR-196a-5p
- hsa-miR-4460
- hsa-miR-5011-5p
- hsa-miR-8069
- hsa-miR-3126-3p
- hsa-miR-297
- hsa-miR-6124
- hsa-miR-4477a
- hsa-miR-122b-5p
- hsa-miR-4263
- hsa-miR-381-3p
- hsa-miR-3128
- hsa-miR-548ah-3p
- hsa-miR-548aj-5p
- hsa-miR-513c-5p
- hsa-miR-7111-3p
- hsa-miR-548g-5p
- hsa-miR-548bb-3p
- hsa-miR-92a-3p
- hsa-miR-4480
- hsa-miR-6740-5p
- hsa-miR-4437
- hsa-miR-548j-3p
- hsa-miR-382-5p
- hsa-let-7e-5p
- hsa-miR-6782-3p
- hsa-miR-4257
- hsa-miR-567
- hsa-miR-548x-3p
- hsa-miR-3174
- hsa-miR-6780a-3p
- hsa-miR-4799-3p
- hsa-miR-6809-3p
- hsa-miR-215-5p
- hsa-miR-921
- hsa-miR-6791-3p
- hsa-let-7d-5p
- hsa-miR-3688-3p
- hsa-miR-155-5p
- hsa-miR-877-3p
- hsa-miR-6833-3p
- hsa-miR-300
- hsa-miR-3163
- hsa-miR-548aq-3p
- hsa-miR-4448
- hsa-miR-3927-3p
- hsa-miR-6868-5p
- hsa-miR-19b-3p
- hsa-miR-190a-3p
- hsa-let-7g-5p
- hsa-let-7i-5p
- hsa-miR-1256
- hsa-miR-3620-5p
- hsa-miR-126-5p
- hsa-miR-6829-3p
- hsa-miR-4694-3p
- hsa-miR-320a-3p
- hsa-miR-484
- hsa-miR-4720-5p
- hsa-let-7a-5p
- hsa-miR-340-5p
- hsa-miR-19a-3p
- hsa-miR-3677-5p
- hsa-miR-3184-3p
- hsa-miR-548z
